microRNA set: ubiquitin-like protein ligase binding (GO:0044389)
Species: Homo sapiens
Database: miEAA, GO Annotations indirect mature

microRNAs (479):
hsa-miR-3162-3p, hsa-miR-6731-5p, hsa-miR-6127, hsa-miR-548bb-5p, hsa-miR-302b-5p, hsa-miR-4487, hsa-miR-6757-3p, hsa-miR-3622b-5p, hsa-miR-380-3p, hsa-miR-5010-5p, hsa-miR-665, hsa-miR-142-3p, hsa-miR-1278, hsa-miR-4510, hsa-miR-7158-3p, hsa-miR-221-5p, hsa-miR-766-3p, hsa-miR-3163, hsa-miR-6507-3p, hsa-miR-100-5p, hsa-miR-558, hsa-miR-376a-2-5p, hsa-miR-30a-5p, hsa-miR-26b-5p, hsa-let-7e-3p,
hsa-miR-6739-5p, hsa-miR-1910-3p, hsa-miR-3153, hsa-miR-641, hsa-miR-6825-5p, hsa-miR-92b-3p, hsa-miR-383-3p, hsa-miR-7703, hsa-miR-296-3p, hsa-miR-548b-3p, hsa-miR-18a-3p, hsa-miR-1247-3p, hsa-miR-1277-3p, hsa-miR-548y, hsa-miR-510-3p, hsa-miR-671-5p, hsa-miR-3616-5p, hsa-miR-7162-3p, hsa-miR-429, hsa-miR-548b-5p, hsa-miR-1252-5p, hsa-miR-4670-3p, hsa-miR-1249-5p, hsa-miR-6880-5p, hsa-miR-410-3p,
hsa-miR-513c-3p, hsa-miR-4763-3p, hsa-miR-1470, hsa-miR-3940-5p, hsa-miR-421, hsa-miR-3130-5p, hsa-miR-6873-5p, hsa-miR-6848-3p, hsa-miR-4728-5p, hsa-miR-1296-3p, hsa-miR-7977, hsa-miR-149-3p, hsa-miR-4753-3p, hsa-miR-454-3p, hsa-miR-212-3p, hsa-miR-25-3p, hsa-miR-4999-3p, hsa-miR-361-5p, hsa-miR-188-5p, hsa-miR-5693, hsa-miR-30a-3p, hsa-miR-20a-5p, hsa-miR-3661, hsa-miR-4766-5p, hsa-miR-223-3p,
hsa-miR-1295b-5p, hsa-miR-106a-3p, hsa-miR-4736, hsa-miR-6514-5p, hsa-miR-146a-5p, hsa-miR-4477a, hsa-miR-203b-3p, hsa-miR-383-5p, hsa-miR-5589-3p, hsa-miR-1228-3p, hsa-miR-7845-5p, hsa-miR-4481, hsa-miR-6768-3p, hsa-miR-6797-5p, hsa-miR-6866-3p, hsa-miR-5703, hsa-miR-548ar-5p, hsa-miR-519d-3p, hsa-miR-4424, hsa-miR-3118, hsa-miR-4507, hsa-miR-6804-5p, hsa-miR-760, hsa-miR-4450, hsa-miR-6894-5p,
hsa-miR-548az-5p, hsa-miR-2681-5p, hsa-miR-508-5p, hsa-miR-520g-3p, hsa-miR-20b-5p, hsa-miR-539-3p, hsa-miR-145-5p, hsa-miR-6512-3p, hsa-miR-202-3p, hsa-miR-371b-5p, hsa-miR-6516-5p, hsa-miR-8082, hsa-miR-485-5p, hsa-miR-149-5p, hsa-miR-4263, hsa-miR-4703-5p, hsa-miR-1265, hsa-miR-208b-5p, hsa-miR-128-3p, hsa-miR-3617-5p, hsa-miR-9-5p, hsa-miR-3154, hsa-miR-6762-5p, hsa-miR-1305, hsa-miR-764,
hsa-miR-134-5p, hsa-miR-15a-5p, hsa-miR-6893-5p, hsa-miR-1537-5p, hsa-miR-548ap-5p, hsa-miR-504-3p, hsa-miR-1912-3p, hsa-miR-3606-3p, hsa-miR-373-5p, hsa-let-7g-5p, hsa-miR-6089, hsa-miR-548ad-5p, hsa-miR-548f-5p, hsa-miR-548am-5p, hsa-miR-216b-5p, hsa-miR-1275, hsa-miR-93-5p, hsa-miR-4709-5p, hsa-miR-6884-5p, hsa-miR-4482-5p, hsa-miR-450a-5p, hsa-miR-6134, hsa-miR-548i, hsa-miR-4789-5p, hsa-miR-8068,
hsa-miR-6746-5p, hsa-miR-122-5p, hsa-miR-3150a-3p, hsa-miR-6770-5p, hsa-let-7a-5p, hsa-miR-629-5p, hsa-miR-6820-3p, hsa-miR-6794-5p, hsa-miR-3942-5p, hsa-miR-95-5p, hsa-miR-513a-3p, hsa-miR-130a-3p, hsa-miR-4778-3p, hsa-miR-92a-2-5p, hsa-miR-6851-5p, hsa-miR-4649-5p, hsa-miR-6129, hsa-miR-500a-5p, hsa-let-7a-2-3p, hsa-miR-302d-5p, hsa-miR-4525, hsa-miR-4500, hsa-miR-548o-5p, hsa-miR-655-3p, hsa-miR-27a-3p,
hsa-miR-607, hsa-miR-605-5p, hsa-miR-4266, hsa-miR-526b-5p, hsa-miR-877-5p, hsa-miR-423-3p, hsa-miR-4738-5p, hsa-miR-4517, hsa-miR-6133, hsa-miR-186-5p, hsa-miR-5585-3p, hsa-miR-4441, hsa-miR-6854-3p, hsa-miR-877-3p, hsa-miR-4472, hsa-miR-4664-3p, hsa-let-7f-5p, hsa-miR-4695-5p, hsa-miR-3074-3p, hsa-miR-4659b-3p, hsa-miR-3175, hsa-miR-2467-3p, hsa-miR-367-3p, hsa-miR-211-3p, hsa-miR-216a-3p,
hsa-miR-6845-5p, hsa-miR-3185, hsa-miR-654-5p, hsa-miR-1321, hsa-let-7e-5p, hsa-miR-501-5p, hsa-miR-1827, hsa-let-7i-5p, hsa-miR-4665-5p, hsa-miR-3125, hsa-miR-130b-5p, hsa-miR-1276, hsa-miR-200c-3p, hsa-miR-3145-5p, hsa-miR-548aq-5p, hsa-miR-5009-3p, hsa-miR-3666, hsa-miR-4718, hsa-miR-372-5p, hsa-miR-5011-5p, hsa-miR-624-5p, hsa-miR-6754-5p, hsa-miR-5683, hsa-miR-548ak, hsa-miR-4325,
hsa-miR-573, hsa-miR-6796-3p, hsa-miR-301b-3p, hsa-miR-222-3p, hsa-miR-616-5p, hsa-miR-146a-3p, hsa-miR-4679, hsa-miR-4716-3p, hsa-miR-16-5p, hsa-miR-6785-5p, hsa-miR-362-3p, hsa-miR-8076, hsa-miR-6080, hsa-miR-4764-5p, hsa-miR-4671-3p, hsa-miR-5197-5p, hsa-miR-4720-3p, hsa-miR-541-3p, hsa-miR-6870-5p, hsa-miR-29c-3p, hsa-miR-101-3p, hsa-miR-1468-3p, hsa-miR-27b-3p, hsa-miR-4668-3p, hsa-miR-301a-3p,
hsa-miR-17-5p, hsa-miR-4434, hsa-miR-580-3p, hsa-miR-19a-3p, hsa-miR-650, hsa-miR-6511a-5p, hsa-miR-324-3p, hsa-miR-3178, hsa-miR-140-3p, hsa-miR-21-5p, hsa-miR-4284, hsa-miR-302c-5p, hsa-miR-4537, hsa-miR-129-5p, hsa-miR-192-3p, hsa-miR-4252, hsa-miR-6857-5p, hsa-miR-3689d, hsa-miR-215-5p, hsa-miR-6733-5p, hsa-miR-4795-5p, hsa-miR-335-5p, hsa-miR-4772-5p, hsa-miR-214-5p, hsa-miR-4735-3p,
hsa-miR-3190-5p, hsa-miR-106b-5p, hsa-miR-6499-3p, hsa-miR-548s, hsa-miR-363-3p, hsa-miR-1180-3p, hsa-miR-631, hsa-miR-619-3p, hsa-miR-548j-5p, hsa-miR-4254, hsa-miR-1296-5p, hsa-miR-192-5p, hsa-miR-548d-5p, hsa-miR-32-3p, hsa-miR-6883-5p, hsa-miR-7150, hsa-miR-3691-3p, hsa-miR-4320, hsa-miR-342-3p, hsa-miR-1277-5p, hsa-miR-940, hsa-miR-4480, hsa-miR-4433a-3p, hsa-miR-4282, hsa-miR-3675-3p,
hsa-miR-4447, hsa-miR-6763-5p, hsa-miR-4257, hsa-miR-1343-5p, hsa-miR-548a-5p, hsa-miR-548au-5p, hsa-miR-1286, hsa-miR-4534, hsa-miR-190a-3p, hsa-miR-936, hsa-miR-5681a, hsa-miR-30d-3p, hsa-miR-491-5p, hsa-miR-196a-5p, hsa-miR-6130, hsa-miR-6782-5p, hsa-miR-431-3p, hsa-miR-4693-5p, hsa-miR-590-3p, hsa-miR-125a-3p, hsa-miR-32-5p, hsa-miR-6840-3p, hsa-miR-548ae-5p, hsa-miR-4270, hsa-miR-4662a-5p,
hsa-miR-194-3p, hsa-miR-4739, hsa-miR-625-5p, hsa-miR-6756-5p, hsa-miR-6086, hsa-miR-559, hsa-miR-3929, hsa-let-7d-5p, hsa-miR-8085, hsa-miR-374c-5p, hsa-miR-3934-5p, hsa-miR-4789-3p, hsa-miR-576-5p, hsa-miR-6720-5p, hsa-miR-3926, hsa-miR-6859-5p, hsa-miR-1244, hsa-miR-6766-5p, hsa-miR-3179, hsa-miR-203a-3p, hsa-miR-3613-3p, hsa-miR-3612, hsa-miR-4478, hsa-miR-127-5p, hsa-miR-3143,
hsa-miR-3973, hsa-miR-548c-5p, hsa-miR-548ay-5p, hsa-miR-5583-3p, hsa-miR-18a-5p, hsa-miR-6807-5p, hsa-miR-4999-5p, hsa-miR-98-5p, hsa-miR-6888-5p, hsa-let-7b-5p, hsa-miR-548au-3p, hsa-miR-548x-5p, hsa-miR-205-3p, hsa-miR-6795-5p, hsa-miR-3681-3p, hsa-miR-455-3p, hsa-miR-2054, hsa-miR-371a-5p, hsa-miR-4745-5p, hsa-miR-4783-5p, hsa-miR-320a-3p, hsa-let-7g-3p, hsa-miR-200b-3p, hsa-miR-4635, hsa-miR-208a-5p,
hsa-miR-139-5p, hsa-miR-140-5p, hsa-miR-548t-5p, hsa-miR-1207-5p, hsa-miR-4735-5p, hsa-miR-520h, hsa-miR-8073, hsa-miR-552-3p, hsa-let-7c-5p, hsa-miR-296-5p, hsa-miR-652-3p, hsa-miR-150-5p, hsa-miR-5700, hsa-miR-541-5p, hsa-miR-1303, hsa-miR-155-5p, hsa-miR-19b-3p, hsa-miR-578, hsa-miR-654-3p, hsa-miR-4677-3p, hsa-miR-3935, hsa-miR-548as-5p, hsa-miR-653-5p, hsa-miR-6797-3p, hsa-miR-6076,
hsa-miR-8084, hsa-miR-3165, hsa-miR-935, hsa-miR-6771-5p, hsa-miR-548g-5p, hsa-miR-3688-3p, hsa-miR-8485, hsa-miR-548aj-5p, hsa-miR-548aw, hsa-miR-183-5p, hsa-miR-548h-5p, hsa-miR-3941, hsa-miR-3192-5p, hsa-miR-361-3p, hsa-miR-24-3p, hsa-miR-4724-5p, hsa-miR-4516, hsa-miR-6868-5p, hsa-miR-633, hsa-miR-6808-5p, hsa-miR-4728-3p, hsa-miR-3160-3p, hsa-miR-7847-3p, hsa-miR-8071, hsa-miR-6839-3p,
hsa-miR-193b-3p, hsa-miR-1183, hsa-miR-6843-3p, hsa-miR-548ab, hsa-miR-6887-5p, hsa-miR-4724-3p, hsa-miR-130b-3p, hsa-miR-4793-3p, hsa-miR-615-3p, hsa-miR-3668, hsa-miR-543, hsa-miR-125a-5p, hsa-miR-124-3p, hsa-miR-18b-5p, hsa-miR-30e-3p, hsa-miR-6729-5p, hsa-miR-5093, hsa-miR-4474-5p, hsa-miR-329-3p, hsa-miR-4723-5p, hsa-miR-1301-3p, hsa-miR-939-5p, hsa-miR-5698, hsa-miR-6878-5p, hsa-miR-4756-5p,
hsa-miR-488-3p, hsa-miR-92a-3p, hsa-miR-4458, hsa-miR-4276, hsa-miR-4295, hsa-miR-1203, hsa-miR-4659a-3p, hsa-miR-4328, hsa-miR-7160-5p, hsa-miR-548w, hsa-miR-34a-5p, hsa-miR-4768-3p, hsa-miR-4804-3p, hsa-miR-658, hsa-miR-4779, hsa-miR-548c-3p, hsa-miR-7111-5p, hsa-miR-3164, hsa-miR-6849-3p, hsa-miR-6822-3p, hsa-miR-4293, hsa-miR-5004-5p, hsa-miR-603, hsa-miR-548n, hsa-miR-3916,
hsa-miR-132-3p, hsa-miR-8057, hsa-miR-377-5p, hsa-miR-25-5p
